# Retinal Neovascularization

Organism: Homo sapiens
Source: miEAA, HMDD precursor

microRNAs (7):
hsa-mir-106a, hsa-mir-150, hsa-mir-184, hsa-mir-214, hsa-mir-424, hsa-mir-451a, hsa-mir-31
